Relations of Homo sapiens RHOT2 in curated interaction databases, through Pathway Commons

RHOT2 interacts with AAAS (BioGRID) [PMID 32877691]; AATK (IntAct/BioGRID) [PMID 35384245]; ABCD3 (BioGRID) [PMID 32877691]; ACBD5 (BioGRID) [PMID 32877691]; ACIN1 (BioGRID) [PMID 22939629]; ACSL3 (BioGRID) [PMID 32877691]; ACVR2A (BioGRID) [PMID 36736316]; ADCK2 (IntAct/BioGRID) [PMID 32707033]; AFG3L2 (BioGRID) [PMID 32877691]; AHNAK2 (BioGRID) [PMID 32877691]; AIFM1 (IntAct/BioGRID) [PMID 29568061, 32877691, 34079125]; AKAP1 (BioGRID) [PMID 32877691, 33961781, 34079125]; ALDH3A2 (BioGRID) [PMID 32877691]; ALMS1 (BioGRID) [PMID 32877691]; ANKLE2 (BioGRID) [PMID 32877691]; ANLN (BioGRID) [PMID 31586073]; APBB1 (BioGRID) [PMID 32877691]; APEX1 (BioGRID) [PMID 28986522]; APLNR (BioGRID) [PMID 33961781]; ARFGAP3 (BioGRID) [PMID 32877691]; ARMC10 (BioGRID) [PMID 32877691]; ARMCX2 (BioGRID) [PMID 32877691]; ARMCX3 (BioGRID) [PMID 32877691]; ARMCX4 (BioGRID) [PMID 32877691]; ASB14 (BioGRID) [PMID 33961781].
RHOT2 interacts with ATP2B2 (IntAct/BioGRID) [PMID 28514442]; ATP6AP1 (BioGRID) [PMID 32877691]; ATP6AP2 (BioGRID) [PMID 32877691]; ATP6V1F (BioGRID) [PMID 32877691]; ATPAF1 (BioGRID) [PMID 32877691]; AUP1 (BioGRID) [PMID 32877691]; BCKDK (IntAct/BioGRID) [PMID 32707033]; BCL2L13 (BioGRID) [PMID 32877691]; BNIP3L (BioGRID) [PMID 32877691]; BRD8 (BioGRID) [PMID 31753913]; BTAF1 (IntAct/BioGRID) [PMID 28514442]; BUB1 (BioGRID) [PMID 32877691]; C1orf198 (BioGRID) [PMID 32877691]; C2CD4C (BioGRID) [PMID 32877691]; C9orf72 (BioGRID) [PMID 32877691]; CAMLG (BioGRID) [PMID 32877691]; CCDC115 (BioGRID) [PMID 32877691]; CCDC47 (BioGRID) [PMID 32877691]; CCNF (BioGRID) [PMID 36114006]; CD74 (IntAct/BioGRID) [PMID 30833792]; CDC34 (BioGRID) [PMID 29564676]; CDC42 (BioGRID) [PMID 31871319]; CDCA3 (BioGRID) [PMID 32877691]; CDKAL1 (BioGRID) [PMID 32877691]; CENPE (BioGRID) [PMID 32877691].
RHOT2 interacts with CENPF (BioGRID) [PMID 32877691]; CFTR (IntAct) [PMID 26618866, 36012204]; CHCHD3 (BioGRID) [PMID 32877691]; CHCHD4 (BioGRID) [PMID 22939629]; CHMP4C (BioGRID) [PMID 31586073]; CHMP5 (BioGRID) [PMID 32877691]; CHMP7 (BioGRID) [PMID 32877691]; CISD1 (BioGRID) [PMID 32877691]; CKAP4 (BioGRID) [PMID 32877691]; CLCC1 (BioGRID) [PMID 32877691]; CLEC16A (BioGRID) [PMID 36538041]; CNR2 (IntAct/BioGRID) [PMID 31616248]; COPS5 (BioGRID) [PMID 31950832]; COQ9 (BioGRID) [PMID 27499296]; COX14 (IntAct/BioGRID) [PMID 29568061]; CRYBG3 (BioGRID) [PMID 32877691]; CUL3 (BioGRID) [PMID 35563538]; CYB5B (BioGRID) [PMID 32877691]; DDRGK1 (BioGRID) [PMID 32877691]; DDX19B (BioGRID) [PMID 33961781]; DHX9 (BioGRID) [PMID 22939629]; DIABLO (BioGRID) [PMID 32877691]; DKKL1 (BioGRID) [PMID 33961781]; DNAH12 (BioGRID) [PMID 33961781]; DNAJA2 (BioGRID) [PMID 32877691].
RHOT2 interacts with DNAJC11 (BioGRID) [PMID 32877691]; DNM1L (BioGRID) [PMID 32877691]; DOCK5 (BioGRID) [PMID 33961781]; DST (BioGRID) [PMID 32877691]; E2F3 (IntAct) [PMID 22157815]; EEF2 (BioGRID) [PMID 22939629]; EFNA2 (BioGRID) [PMID 33961781]; EGLN3 (BioGRID) [PMID 26972000]; EHBP1 (BioGRID) [PMID 32877691]; EIF4A3 (BioGRID) [PMID 22939629]; EIF4ENIF1 (BioGRID) [PMID 32877691]; EMC1 (BioGRID) [PMID 32877691]; EMC2 (BioGRID) [PMID 32877691]; EMC3 (BioGRID) [PMID 32877691]; EMC8 (BioGRID) [PMID 32877691]; ESYT1 (BioGRID) [PMID 32877691]; ESYT2 (BioGRID) [PMID 32877691]; EXD2 (BioGRID) [PMID 32877691]; EXOC4 (BioGRID) [PMID 32877691]; F2RL1 (BioGRID) [PMID 33961781]; FAF2 (BioGRID) [PMID 32877691]; FAM83B (BioGRID) [PMID 32877691]; FBXL4 (BioGRID) [PMID 32877691]; FBXO6 (BioGRID) [PMID 22268729]; FFAR1 (BioGRID) [PMID 33961781].
RHOT2 interacts with FGFR3 (IntAct/BioGRID) [PMID 35384245]; FIGNL1 (BioGRID) [PMID 32877691]; FIS1 (BioGRID) [PMID 32877691]; FKBP8 (BioGRID) [PMID 32877691]; FKRP (IntAct/BioGRID) [PMID 28514442, 33961781]; FNDC11 (BioGRID) [PMID 33961781]; FOXRED1 (BioGRID) [PMID 25678554]; FUNDC2 (BioGRID) [PMID 32877691]; GK (BioGRID) [PMID 32877691]; GOLGA3 (BioGRID) [PMID 32877691]; GPR45 (BioGRID) [PMID 33961781]; GRAMD1A (BioGRID) [PMID 32877691]; HAX1 (BioGRID) [PMID 32877691]; HK1 (BioGRID) [PMID 32877691]; HK2 (BioGRID) [PMID 32877691]; HNRNPF (BioGRID) [PMID 22939629]; HNRNPR (BioGRID) [PMID 22939629]; HSCB (IntAct/BioGRID) [PMID 28380382]; HSD17B4 (BioGRID) [PMID 32877691]; ILK (IntAct/BioGRID) [PMID 23455922]; IMMT (BioGRID) [PMID 32877691]; INF2 (BioGRID) [PMID 32877691]; INSR (IntAct/BioGRID) [PMID 35384245]; IPO5 (BioGRID) [PMID 32877691, 33961781, 35271311]; ITPR3 (BioGRID) [PMID 32877691].
RHOT2 interacts with JPH1 (BioGRID) [PMID 32877691]; KIAA1217 (BioGRID) [PMID 32877691]; KIAA1671 (BioGRID) [PMID 32877691]; KIF14 (BioGRID) [PMID 31586073]; KIF16B (BioGRID) [PMID 32877691]; KIF20A (BioGRID) [PMID 31586073]; KLK5 (BioGRID) [PMID 33961781]; LARP4 (BioGRID) [PMID 32877691]; LEMD3 (BioGRID) [PMID 32877691]; LMAN1 (BioGRID) [PMID 32877691]; LMBR1L (BioGRID) [PMID 31073040]; LMTK3 (IntAct/BioGRID) [PMID 35384245]; LRRC49 (BioGRID) [PMID 32877691]; LSG1 (BioGRID) [PMID 32877691]; MACO1 (BioGRID) [PMID 32877691]; MAD2L2 (IntAct/BioGRID) [PMID 29656893]; MARCHF1 (BioGRID) [PMID 32877691]; MARCHF2 (BioGRID) [PMID 32877691]; MARCHF5 (BioGRID) [PMID 32877691, 34964862]; MAVS (BioGRID) [PMID 32877691]; MFF (BioGRID) [PMID 32877691]; MFN2 (BioGRID) [PMID 32877691]; MGARP (BioGRID) [PMID 19528298, 33961781]; MGST3 (IntAct/BioGRID) [PMID 29568061]; MIA3 (BioGRID) [PMID 32877691].
RHOT2 interacts with MIGA1 (BioGRID) [PMID 32877691]; MINDY4 (BioGRID) [PMID 32877691]; MLX (BioGRID) [PMID 32877691]; MRPL20 (IntAct/BioGRID) [PMID 28514442, 32877691, 33961781]; MTCH1 (BioGRID) [PMID 32877691]; MTCH2 (BioGRID) [PMID 32877691]; MTDH (BioGRID) [PMID 32877691]; MTFR1 (BioGRID) [PMID 32877691]; MTFR1L (BioGRID) [PMID 32877691]; MTFR2 (BioGRID) [PMID 32877691]; MTMR3 (BioGRID) [PMID 32877691]; MTNAP1 (BioGRID) [PMID 32877691]; MTX2 (BioGRID) [PMID 32877691]; MTX3 (BioGRID) [PMID 32877691]; MYC (BioGRID) [PMID 29467282, 36424410]; MYO19 (IntAct/BioGRID) [PMID 26496610, 28514442, 32877691, 33961781]; NAV1 (BioGRID) [PMID 32877691]; NDC1 (BioGRID) [PMID 32877691]; NDUFS1 (BioGRID) [PMID 22939629]; NDUFS3 (BioGRID) [PMID 32877691]; NDUFS7 (BioGRID) [PMID 22939629]; NDUFS8 (BioGRID) [PMID 22939629]; NR3C1 (BioGRID) [PMID 31182584]; NRP1 (BioGRID) [PMID 34709727]; NTRK1 (IntAct/BioGRID) [PMID 25921289, 35384245].
RHOT2 interacts with NTRK3 (IntAct/BioGRID) [PMID 35384245]; NUP107 (BioGRID) [PMID 32877691]; NUP133 (BioGRID) [PMID 32877691]; NXPH1 (BioGRID) [PMID 33961781]; NXPH2 (BioGRID) [PMID 33961781]; OCIAD1 (BioGRID) [PMID 32877691]; OXA1L (BioGRID) [PMID 22939629]; P2RY6 (IntAct/BioGRID) [PMID 30833792]; PALD1 (BioGRID) [PMID 32877691]; PARP1 (BioGRID) [PMID 35013556]; PDCL (BioGRID) [PMID 32877691]; PDZD8 (BioGRID) [PMID 32877691]; PEX1 (BioGRID) [PMID 32877691]; PEX11B (BioGRID) [PMID 32877691]; PEX14 (BioGRID) [PMID 32877691]; PEX19 (BioGRID) [PMID 32877691]; PEX5 (BioGRID) [PMID 32877691]; PGRMC2 (BioGRID) [PMID 32877691]; PHB1 (BioGRID) [PMID 27025967]; PHB2 (BioGRID) [PMID 34079125]; PINK1 (BioGRID) [PMID 19152501]; PLD6 (BioGRID) [PMID 32877691]; PLEKHA4 (BioGRID) [PMID 31091453]; PLGRKT (IntAct) [PMID 29568061]; PPTC7 (BioGRID) [PMID 33961781].
RHOT2 interacts with PREB (BioGRID) [PMID 32877691]; PRKACA (BioGRID) [PMID 32877691]; PRKAR2A (BioGRID) [PMID 32877691]; PRKAR2B (BioGRID) [PMID 32877691]; PRKN (BioGRID) [PMID 23060438, 23503661, 27605430, 35509820]; PROSER1 (BioGRID) [PMID 32877691]; PRR11 (BioGRID) [PMID 32877691]; PTPN1 (BioGRID) [PMID 32877691]; PTPN5 (IntAct/BioGRID) [PMID 28330616]; PTRH2 (BioGRID) [PMID 29568061]; PUS1 (BioGRID) [PMID 32877691]; PXMP2 (BioGRID) [PMID 34079125]; RAB13 (BioGRID) [PMID 32877691]; RAB29 (BioGRID) [PMID 32877691]; RAB3B (BioGRID) [PMID 32877691]; RAB5A (BioGRID) [PMID 22939629]; RAB8A (BioGRID) [PMID 32877691]; RABL3 (BioGRID) [PMID 32877691]; RANBP6 (BioGRID) [PMID 32877691]; RAVER1 (BioGRID) [PMID 32877691]; RHOA (BioGRID) [PMID 31871319]; RHOG (BioGRID) [PMID 31871319]; RHOT1 (IntAct/BioGRID) [PMID 28514442, 32877691, 33961781]; RIPK4 (IntAct/BioGRID) [PMID 26972000]; RMDN3 (BioGRID) [PMID 32877691].
RHOT2 interacts with RNF2 (BioGRID) [PMID 24457600]; RPL9 (BioGRID) [PMID 22939629]; RPL9P7 (BioGRID) [PMID 22939629]; RPL9P8 (BioGRID) [PMID 22939629]; RPN1 (BioGRID) [PMID 32877691]; RPS2 (BioGRID) [PMID 22939629]; RPS26 (BioGRID) [PMID 22939629]; RYK (BioGRID) [PMID 21875946]; S1PR1 (BioGRID) [PMID 33961781]; SAMM50 (BioGRID) [PMID 22939629, 32877691]; SAR1A (IntAct/BioGRID) [PMID 32296183]; SARM1 (IntAct/BioGRID) [PMID 28514442, 33961781]; SASS6 (BioGRID) [PMID 32877691]; SCFD1 (BioGRID) [PMID 32877691]; SCYL2 (BioGRID) [PMID 32877691]; SEC22B (BioGRID) [PMID 32877691]; SECISBP2 (BioGRID) [PMID 32877691]; SGPP1 (IntAct/BioGRID) [PMID 28514442, 33961781]; SLAIN1 (BioGRID) [PMID 32877691]; SLC15A3 (IntAct/BioGRID) [PMID 30833792]; SLC16A11 (IntAct) [PMID 28666119]; SLC25A46 (BioGRID) [PMID 32877691]; SLC33A1 (BioGRID) [PMID 32877691]; SLC38A1 (IntAct) [PMID 25561175]; SMCR8 (BioGRID) [PMID 32877691].
RHOT2 interacts with SMIM12 (BioGRID) [PMID 32877691]; SMPD4 (BioGRID) [PMID 32877691]; SNAP29 (BioGRID) [PMID 32877691]; SNAP47 (BioGRID) [PMID 32877691]; SOAT1 (BioGRID) [PMID 32877691]; SP100 (BioGRID) [PMID 31753913]; SP7 (IntAct/BioGRID) [PMID 35140242]; SPAG9 (BioGRID) [PMID 32877691]; SPCS3 (BioGRID) [PMID 32877691]; SPRTN (BioGRID) [PMID 33567341]; SPTBN5 (BioGRID) [PMID 32877691]; SRSF5 (BioGRID) [PMID 22939629]; STBD1 (BioGRID) [PMID 32877691]; STIM1 (BioGRID) [PMID 32877691]; STX5 (BioGRID) [PMID 32877691]; SUN1 (BioGRID) [PMID 32877691]; SYNE1 (BioGRID) [PMID 32877691]; SYNE2 (BioGRID) [PMID 32877691]; TACC1 (BioGRID) [PMID 32877691]; TACC2 (BioGRID) [PMID 32877691]; TAF1 (BioGRID) [PMID 31753913]; TBC1D32 (BioGRID) [PMID 32060556]; TDRKH (BioGRID) [PMID 32877691]; TECR (BioGRID) [PMID 22939629]; TEX2 (BioGRID) [PMID 32877691].
RHOT2 interacts with TIMM29 (BioGRID) [PMID 32877691]; TIMMDC1 (BioGRID) [PMID 32877691]; TMEM14B (IntAct/BioGRID) [PMID 32296183]; TMEM209 (BioGRID) [PMID 32877691]; TMEM41B (BioGRID) [PMID 30352685]; TMEM86B (IntAct/BioGRID) [PMID 32296183]; TMPRSS4 (BioGRID) [PMID 34709727]; TNFRSF10A (IntAct/BioGRID) [PMID 30833792]; TNRC6C (BioGRID) [PMID 32877691]; TOMM20 (IntAct/BioGRID) [PMID 29568061]; TOMM22 (IntAct/BioGRID) [PMID 29568061]; TOP3B (BioGRID) [PMID 35748872]; TOR1AIP1 (BioGRID) [PMID 32877691]; TPTE (IntAct/BioGRID) [PMID 28330616]; TRABD (BioGRID) [PMID 32877691]; TRAK1 (IntAct/BioGRID) [PMID 16630562, 24995978, 32877691, 33961781]; TRAK2 (BioGRID) [PMID 33961781]; TRIM13 (BioGRID) [PMID 32877691]; TRIM25 (BioGRID) [PMID 29117863]; TRIM28 (BioGRID) [PMID 29955894]; TRIM67 (BioGRID) [PMID 36215168]; TRPM7 (BioGRID) [PMID 32877691]; TSHR (BioGRID) [PMID 33961781]; TTC17 (BioGRID) [PMID 32877691]; TTK (BioGRID) [PMID 32877691].
RHOT2 interacts with TUT4 (BioGRID) [PMID 32877691]; UBC (IntAct/BioGRID) [PMID 28514442, 33961781]; UBXN4 (BioGRID) [PMID 32877691]; ULK4 (IntAct/BioGRID) [PMID 32707033]; USP30 (BioGRID) [PMID 32877691]; VAPA (BioGRID) [PMID 32877691]; VAPB (BioGRID) [PMID 32877691]; VEZT (BioGRID) [PMID 32877691]; VIPAS39 (BioGRID) [PMID 32877691]; VIRMA (BioGRID) [PMID 29507755]; VMA21 (BioGRID) [PMID 32877691]; VPS13C (BioGRID) [PMID 32877691]; VPS13D (BioGRID) [PMID 32877691]; VPS33B (BioGRID) [PMID 32877691]; VRK2 (BioGRID) [PMID 32877691]; VTA1 (BioGRID) [PMID 32877691]; WDFY3 (IntAct/BioGRID) [PMID 28514442, 33961781]; WDR41 (BioGRID) [PMID 32877691]; WWOX (BioGRID) [PMID 30619736]; XPR1 (IntAct/BioGRID) [PMID 28514442, 33961781]; YKT6 (BioGRID) [PMID 32877691]; ZC3HAV1 (BioGRID) [PMID 32877691]; ZFYVE9 (IntAct/BioGRID/HPRD) [PMID 15231748]; ZRANB1 (BioGRID) [PMID 35944360].
RHOT2 is in a complex with PINK1 (CORUM) [PMID 19152501]; TRAK1 (CORUM) [PMID 19152501].